Organism: Homo sapiens
Source: ChEA3 tissue library, hematopoietic
Content: genes co-expressed with the factor in samples of this tissue

Co-expressed genes (300):
SSTR2 RPLP0P2 ATAD3C LRRC69 MANSC1 NUPR1 MOBP PLPP2 HAMP SLC12A3 TSPAN10 P2RX5-TAX1BP3 SH2D3A SNX22 CA5A GGT6 SLC7A14 GLB1L3 FBXO48 TLCD2 ACTR3C GPR83 STK31 DRAXIN PDE4C
TACC2 ARPIN TFAP4 GHR MOGAT3 FBLIM1 IFT38 MRNIP MYH7B RIMS2 NPFFR1 CACNA1A SLC28A2 SPIRE2 HAP1 DMWD CA6 DDX25 MSR1 RNF207 TMEM130 RBM22P2 ZNF774 CHST6 KSR2
MCMDC2 MYO15A SCRG1 HES2 RFTN2 SLC29A4 OTUD7B CYP4F8 NEUROD1 ZNF382 MED15P9 CAMK2B PDP2 AC073065.3 SLC1A6 PCDHB1 AC016712.1 CDH17 FBXO27 BMPR1A CCR4 RILPL1 AP4S1 RPS6KA6 SULT2A1
DACT3 VSIG1 MYCBPAP TMEM134 CTC-260E6.2 ZNF843 COLEC12 TYRO3 C3orf70 CATSPERB FLT3LG NR1I3 PLEKHH2 DENND2A TCF23 XKR4 ADAM29 MAPT SLC24A2 CHDH PRSS27 KCNK3 CYP3A43 Z97634.3 PLA2G4C
IYD LARP6 STRA6 CPT1C RPL7P9 AGO3 ZNF716 PCSK7 SYNPO2L LRRC74B RP11-1348G14.1 ZDHHC8BP OPRD1 RP11-1016B18.1 FGD5P1 IL17RD PKD1L2 ITIH5 PSPN SPACA6 KIR3DX1 PTMAP5 PTGIS SLC36A3 SHH
COL27A1 HCAR1 BCAS4 EEF1A1P11 KCTD19 TRIM41 PDLIM3 CTRC XPNPEP3 PRKN GTF2IRD1 DMC1 ATCAY CA14 CCN5 HSPA4L NKAP CHST5 ABCB5 ZNF793 RP11-382D8.5 USHBP1 ARHGEF4 SCN3B DOC2A
RP5-1193P9.2 AC006335.10 RP11-483E23.12 RP11-536P16.11 RP11-507A3.1 IGHVII-62-1 AC087499.8 CH17-184J24.5 TSPY18P TSPY19P RP11-17E15.1 AC005042.1 AC006499.9 AC007322.5 AC008622.1 AC008641.1 AC011380.1 AC012363.1 AC016734.1 AC018902.1 AC022210.1 AC026449.1 AC055866.1 AC069499.1 AC073130.2
AC091304.1 AC098784.1 AC104581.1 AC105009.1 AC126407.1 AL049872.1 AL138751.1 AL158839.1 AL356135.1 AP001888.1 CR759815.1 CR847794.1 CT476828.15 CT476828.7 CT476828.8 CTD-2031P19.4 GU182354.5 GU182358.3 HCG19P IGHD1-1 IGHD1-14 IGHD1-20 IGHD1-26 IGHD1-7 IGHD1OR15-1A
IGHD1OR15-1B IGHD2-21 IGHD4-11 IGHD4-17 IGHD4-23 IGHD4-4 IGHD4OR15-4A IGHD4OR15-4B IGHD5-12 IGHD5-18 IGHD5-24 IGHD5-5 IGHD5OR15-5A IGHD5OR15-5B IGHD6-13 IGHD6-19 IGHD6-25 IGHD6-6 IGHD7-27 IGHV1OR16-2 IGHVIII-22-2 KRT18P53 NMTRS-TGA3-1 RP1-66C13.2 RP11-145M9.2
RP11-157B13.10 RP11-23E10.5 RP11-324E6.8 RP11-395E19.5 RP11-432M8.4 RP11-435I10.6 RP11-467N20.8 RP11-552E4.4 RP6-166C19.17 RP6-166C19.18 RP6-166C19.20 RP6-166C19.23 RPL41P5 TRBD1 TRDD1 TRDD2 TRDD3 TSPY16P USP9YP22 USP9YP24 WI2-1043J20.1 RP11-529J17.5 RP11-627K11.5 FXYD6P3 GS1-388B5.8
AC087651.1 OR9G2P TSPY21P DBP AC063956.1 AC063956.2 RP11-153F5.2 CTD-2057D4.2 CH17-223I5.7 RP11-105L10.1 CT47A6 KSR1P1 RP13-177J6.1 RP13-177J6.2 TRAPPC2P9 RP1-37N7.7 CFAP221 CTD-2579N5.4 ELOCP13 RP11-42I10.3 ADAMTS4 GU182354.3 RP11-485B17.12 CYP3A137P KRTAP9-11P
RP11-790L1.3 LHFPL5 ZNF483 AGPAT5P1 DUX4L12 AC137527.2 RP11-160K17.1 RP4-608O15.3 PRAMEF28P AC025335.1 RPL7P23 AC010154.2 RP11-1236K1.11 CTB-147N14.7 AP000351.4 AL135842.1 KRTAP5-14P RP11-492L8.1 RP11-564H18.1 RP1-202I21.3 RP6-166C19.12 RP6-166C19.13 RP6-166C19.15 RP6-166C19.16 RP6-166C19.19

Transcription factor: ZNF90 (zinc finger protein 90)
